# KHDRBS3

Organism: Homo sapiens
Source: miEAA, NPInter mature

microRNAs (132):
hsa-miR-561-3p, hsa-miR-548w, hsa-miR-1324, hsa-miR-548d-3p, hsa-miR-548v, hsa-miR-624-3p, hsa-miR-301b-3p, hsa-miR-183-3p, hsa-miR-31-3p, hsa-miR-708-3p, hsa-miR-205-3p, hsa-miR-508-3p, hsa-miR-33a-3p, hsa-miR-16-1-3p, hsa-miR-361-3p, hsa-miR-770-5p, hsa-miR-548u, hsa-miR-130a-3p, hsa-miR-148b-3p, hsa-miR-140-3p, hsa-miR-23a-3p, hsa-miR-139-3p, hsa-miR-548a-5p, hsa-miR-323a-3p, hsa-miR-126-3p,
hsa-miR-1278, hsa-miR-1262, hsa-miR-765, hsa-miR-18a-3p, hsa-miR-196a-3p, hsa-miR-548m, hsa-miR-1200, hsa-miR-621, hsa-miR-101-3p, hsa-miR-335-3p, hsa-miR-18b-3p, hsa-miR-1306-3p, hsa-miR-548a-3p, hsa-miR-4312, hsa-miR-1197, hsa-miR-516b-3p, hsa-miR-526b-3p, hsa-miR-1305, hsa-miR-144-3p, hsa-miR-647, hsa-miR-4287, hsa-miR-1249-3p, hsa-miR-623, hsa-miR-301a-3p, hsa-miR-450b-3p,
hsa-miR-211-5p, hsa-miR-498-5p, hsa-miR-34b-3p, hsa-miR-590-3p, hsa-miR-141-3p, hsa-miR-367-3p, hsa-miR-539-5p, hsa-miR-204-5p, hsa-miR-151a-3p, hsa-miR-4279, hsa-miR-802, hsa-miR-511-5p, hsa-miR-23b-3p, hsa-miR-92b-3p, hsa-miR-200a-3p, hsa-miR-524-3p, hsa-miR-577, hsa-miR-29b-2-5p, hsa-miR-1271-5p, hsa-miR-625-3p, hsa-miR-3125, hsa-miR-3123, hsa-miR-509-3p, hsa-miR-877-3p, hsa-miR-32-3p,
hsa-miR-557, hsa-miR-520d-3p, hsa-miR-2115-3p, hsa-miR-583, hsa-miR-96-3p, hsa-miR-135a-5p, hsa-miR-548f-3p, hsa-miR-188-3p, hsa-miR-3133, hsa-miR-548t-5p, hsa-miR-15b-3p, hsa-miR-25-3p, hsa-miR-513b-5p, hsa-miR-617, hsa-miR-548c-3p, hsa-miR-599, hsa-miR-581, hsa-miR-944, hsa-miR-626, hsa-miR-589-3p, hsa-miR-4325, hsa-miR-3666, hsa-miR-92a-1-5p, hsa-miR-302f, hsa-miR-499a-3p,
hsa-miR-548i, hsa-miR-3128, hsa-miR-593-3p, hsa-miR-488-3p, hsa-miR-497-3p, hsa-miR-1283, hsa-miR-559, hsa-miR-548n, hsa-miR-448, hsa-miR-383-5p, hsa-miR-548j-5p, hsa-miR-548o-3p, hsa-miR-135b-3p, hsa-miR-363-3p, hsa-miR-507, hsa-miR-509-3-5p, hsa-miR-34a-3p, hsa-miR-1323, hsa-miR-543, hsa-miR-516a-3p, hsa-miR-935, hsa-miR-500a-3p, hsa-miR-548e-3p, hsa-miR-302c-3p, hsa-miR-181a-3p,
hsa-miR-182-3p, hsa-miR-3163, hsa-miR-548b-3p, hsa-miR-186-3p, hsa-miR-218-1-3p, hsa-miR-548h-5p, hsa-miR-548x-3p
